Organism: Saccharomyces cerevisiae
Source: YeastEnrichr library GO Molecular Function 2018
Set type: genes annotated to a Gene Ontology molecular function

Genes (12):
EFM3 EFM1 SET1 EFM4 EFM2 RKM1 NNT1 EFM5 RKM2 RKM4 RKM3 CTM1

Set: lysine N-methyltransferase activity (GO:0016278)
